# termination of RNA polymerase III transcription

Organism: Candida albicans SC5314
Source: Gene Ontology annotations
Aspect: biological process
Evidence codes: IBA biological aspect of ancestor; IEA electronic annotation

A transcription termination process that completes the production of a primary RNA polymerase II transcript. RNA polymerase III has an intrinsic ability to terminate transcription upon incorporation of at least 4 contiguous U residues.

Genes annotated directly (2):
- CAALFM_CR05550CA (DNA-directed RNA polymerase III core subunit): acts upstream of or within, IEA
- RPC11 (DNA-directed RNA polymerase III core subunit): involved in, IBA

Identifier: GO:0006386
Synonyms: RNA polymerase III transcription termination; transcription termination from Pol III promoter; transcription termination from RNA polymerase III promoter
Parent terms: is a DNA-templated transcription termination; part of transcription by RNA polymerase III
